Organism: Canis lupus familiaris
Source: Gene Ontology annotations
Aspect: molecular function
Evidence codes: IBA biological aspect of ancestor; IEA electronic annotation

Genes annotated directly (2):
- CAPN2 (calpain 2): enables, IEA
- CAST (calpastatin): enables, IBA; IEA

GO term: calcium-dependent cysteine-type endopeptidase inhibitor activity
Binds to and stops, prevents or reduces the activity of a calcium-dependent cysteine-type endopeptidase, any enzyme that hydrolyzes peptide bonds in polypeptides by a mechanism in which the sulfhydryl group of a cysteine residue at the active center acts as a nucleophile in a calcium-dependent manner.
Identifier: GO:0010859
Parent terms: is a cysteine-type endopeptidase inhibitor activity
